Curated Gene Ontology annotations of one organism
Evidence codes: ISS sequence or structural similarity

mitochondrial inner membrane (cellular component, GO:0005743)
- MT-CYB (Cytochrome b): located in, ISS

Organism: Proechimys quadruplicatus
